Kinase: MAPK3 (mitogen-activated protein kinase 3)
Organism: Homo sapiens
Source: KEA3, PhosphoSitePlus 2021 library
Content: substrates from PhosphoSitePlus

Substrates (185):
CAPN2, FGFR2, HSPB8, HNF4A, NUP214, GLE1, EWSR1, CAD, SMAD2, MRTFA, PTPN12, NUP50, BAZ1B, REST, NCKIPSD, RPTOR, FHOD1, TRAP1, HDAC6, BAG3, OSBP2, SEC16A, EGFR, MED14, PALLD,
TAB1, CASP9, CASP8, DAPK1, TOB1, RSPH3, ETV6, CEBPA, RAC1, STAT1, CTTN, EPAS1, FOS, WWC1, LRP6, EXOC7, STAT5A, LIFR, CANX, CTNND1, ESR1, PIP5K1C, KRT8, ADAM17, SREBF2,
NFATC4, MAPK7, LIMA1, TOP2A, ITGB4, ERBB4, PDE4D, TWIST1, DUSP5, LIN28A, TTK, SLC6A4, FOXO3, ELK1, PXN, ARRB1, SMAD4, GAB2, CDKN1A, PTPRCAP, GORASP2, ELK4, NUP153, CEBPB, IRS1,
MAGEA11, HSF1, PGR, MKNK1, ERBB2, SHOC2, CALD1, RAF1, ASB2, RRAS2, WASF2, XBP1, MAP3K11, ARHGEF2, MCL1, RUNX2, ATF2, THRB, JUN, MARCKS, SORBS3, SPHK1, TH, LAT, NR3C1,
STMN1, RUNX1, CDK2, RARG, RRAS, FBXW7, MED1, MBP, IL2RB, HNRNPK, SH2B1, RXRA, BCL2L11, RRN3, SULT4A1, BCL6, NCOA2, NCOA1, HSF4, RPS6KA5, MARS1, DUSP6, RAB5A, MCTS1, MAP2K1,
SP1, E2F4, RHOA, MCRIP1, CIITA, MTMR2, NCF1, EIF4EBP1, DUSP1, LYL1, MYB, GLRA1, MYLK, EIF4G1, MITF, TP53, NFATC1, TAL1, BCL2, MAPK3, PCBP2, ARRB2, MAPT, MAZ, CREBBP,
SYMPK, KARS1, ABI1, TAL2, GSK3B, POU5F1, RPS3, SREBF1, FGFR1, PKM, CDKN1B, BANP, DHPS, BRAF, CREM, SP3, PML, DNM1L, CIC, BLVRA, DUSP4, LCK, AR, PLCB1, TSC2,
CDCA5, SPHK2, BAD, EP300, TRPV3, GTF2I, NOS2, MAFG, GATA6, NOXA1
